# IFI16

Organism: Homo sapiens
Source: miEAA, miRTarBase mature

microRNAs (6):
hsa-miR-124-3p, hsa-miR-136-5p, hsa-miR-26b-5p, hsa-miR-335-5p, hsa-miR-3684, hsa-miR-98-5p
